Gene set: thermotolerance reduced WBPhenotype:0001090
Species: Caenorhabditis elegans
Database: WormEnrichr library Phenotypes WormBase 2018
Set type: genes associated with a phenotype

Genes (38):
abu-1, abu-11, arl-3, C30H6.9, cng-3, ctl-2, daf-16, daf-18, daf-3, daf-5, daf-9, dve-1, exoc-7, F43D9.8, gcy-8, haf-1, hsf-1, hsp-16.20, hsp-16.21, hsp-6, hsp-60, jmjd-3.1, jnk-1, lea-1, pcm-1,
pdp-1, pugs-2, R13H8.3, R13H8.4, R13H8.5, sip-1, tps-1, tps-2, ttx-3, uba-1, ubl-5, ubq-1, xbp-1
